single-stranded DNA binding
Danio rerio, Gene Ontology annotations

Binding to single-stranded DNA.

Identifier: GO:0003697
Synonyms: ssDNA binding
Parent terms: is a DNA binding
Child terms with annotated genes: sequence-specific single stranded DNA binding (4); DNA/DNA annealing activity (1)
Aspect: molecular function
Evidence codes: IBA biological aspect of ancestor; IDA direct assay; IEA electronic annotation; ISS sequence or structural similarity

Genes annotated directly (3):
- tdp2b (tyrosyl-DNA phosphodiesterase 2b): enables, ISS; IBA
- sprtn (SprT-like N-terminal domain): enables, IEA; ISS
- cnbpa (CCHC-type zinc finger, nucleic acid binding protein a): enables, IDA PMID:15276211

Genes annotated directly: enables, IBA (14):
- aptx (aprataxin)
- brca2 (BRCA2 DNA repair associated)
- cdc45 (CDC45 cell division cycle 45 homolog (S. cerevisiae))
- lonp1 (lon peptidase 1, mitochondrial)
- mcm2 (minichromosome maintenance complex component 2)
- mcm3 (minichromosome maintenance complex component 3)
- mcm8 (minichromosome maintenance 8 homologous recombination repair factor)
- pola1 (polymerase (DNA directed), alpha 1)
- rad51d (RAD51 paralog D)
- si:dkey-119f1.1 (si:dkey-119f1.1)
- smc5 (structural maintenance of chromosomes 5)
- swsap1 (SWIM-type zinc finger 7 associated protein 1)
- tdp1 (tyrosyl-DNA phosphodiesterase 1)
- tdp2a (tyrosyl-DNA phosphodiesterase 2a)

Genes annotated directly: enables, ISS (6):
- firrm (fignl1 interacting regulator of recombination and mitosis)
- mms22l (MMS22-like, DNA repair protein)
- nabp1a (nucleic acid binding protein 1a)
- rpa1 (replication protein A1)
- samhd1a (SAM domain and HD domain 1a)
- wdr48b (WD repeat domain 48b)

Genes annotated directly: enables, IEA (10):
- ercc5 (ERCC excision repair 5, endonuclease)
- polr3c (polymerase (RNA) III (DNA directed) polypeptide C)
- rad51 (RAD51 recombinase)
- ssbp2a (single stranded DNA binding protein 2a)
- ssbp2b (single stranded DNA binding protein 2b)
- ssbp3a (single stranded DNA binding protein 3a)
- ssbp4 (single stranded DNA binding protein 4)
- ten1 (TEN1 subunit of CST complex)
- tsn (translin)
- zgc:110158 (zgc:110158)

Genes annotated directly: enables, IEA; IBA (5):
ctc1, radx, si:ch73-71d17.2, ssbp1, twnk

Further genes annotated to more specific terms (4):
- terf2 (telomeric repeat binding factor 2)
- stn1 (STN1 subunit of CST complex)
- smarcal1 (SWI/SNF related, matrix associated, actin dependent regulator of chromatin, subfamily a-like 1)
- rad50 (RAD50 homolog, double strand break repair protein)
